# cb1

Organism: Homo sapiens
Source: Harmonizome dataset GeneRIF Biological Term Annotations
Set type: biological term
Association: gene-biological term associations from literature-supported statements describing functions of genes
Measurement: association by literature curation

Genes (30):
ADIPOQ ADORA2A APP ARRB2 CNR1 CNR2 EGFR ESR1 FAAH GNA11 GNA15 GPR55 HBA1 HCRT HCRTR1 HCRTR2 KCNQ4 LIF MAPK1 MAPK3 MIR494 MIR665 NOS2 OPRM1 PGR
PRKACA PSEN1 RHOA TRPV1 VEGFA
